Organism: Homo sapiens
Source: Enrichr library Jensen COMPARTMENTS
Set type: proteins located in a subcellular compartment
Resource: http://compartments.jensenlab.org/

Genes (133):
ACD, ACVR1, ACVR1B, ACVR1C, ACVR2A, ACVR2B, AKAP12, ALOX12, AMH, BAMBI, BMP15, BMP4, BMPR1A, BTG2, CCL8, CCN1, CCN2, CCT2, CLDN11, CLU, COL1A1, CPD, CPM, CREB3L3, CSGALNACT1,
CST8, CXCL10, CYP11A1, CYP17A1, CYP19A1, CYTL1, DDX1, DDX4, DEFB1, DIO2, DKK1, DLX5, DSC2, DUSP6, ECI2, EGR4, EHF, EIF5A2, ELOVL2, EN1, EREG, F11, FGF1, FHL1, FIGLA,
FKBP5, FOXL2, FSHB, FSHR, FST, GADD45G, GDF11, GDF9, GGCT, GNRHR, GREM1, GSTM3, HAS2, HBEGF, HRK, HSA-MIR-34A-5P, IGLL5, IL11, IL6, INHA, INHBA, INHBB, JAG1, KCNN2, KITLG,
LAMTOR5, LEFTY1, LEFTY2, LEP, LEPROTL1, LGALS1, LHB, LIFR, LPIN1, MGP, MSTN, NFKBIZ, NLRP5, NOBOX, NPAS4, NR2E1, NR2F1, OAS1, OMD, ORM1, PAEP, PCBP1, PCSK6, PER2, PER3,
POMC, PRG4, PTGS2, RASD1, RIC8B, SAT1, SERPINB2, SHBG, SIX5, SLC15A2, SLC17A2, SLIT2, SLIT3, SMAD2, SMAD3, SMAD4, SMC6, SOCS2, SOX11, ST6GALNAC1, STC2, TGFA, TGFB1, TGFB2, TGFB3,
TGFBR2, TNFAIP6, TNFSF14, TSKU, VAV2, VAV3, WNT10B, WNT4

Gene set: Activin AB complex
